Organism: Rattus norvegicus
Source: Rat Genome Database disease ontology annotations
Evidence codes: ISO sequence orthology; ISS sequence or structural similarity

Genes annotated directly (1):
- Ednrb (endothelin receptor type B): ISO from OMIM; ISO from ClinVar PMID:10458491; ISS from MouseDO

Disease: Waardenburg syndrome type 4A
A Waardenburg syndrome characterized by pigmentary abnormalities of the hair, skin, and eyes, congenital sensorineural hearing loss, and Hirschsprung disease that has material basis in heterozygous or homozygous mutation in the EDNRB gene on chromosome 13q22.
Identifier: DOID:0110953
Synonyms: Waardenburg syndrome type IVA; WAARDENBURG SYNDROME WITH HIRSCHSPRUNG DISEASE, TYPE 4A; WS4A
Parent terms: is a Waardenburg Syndrome Type 4
